klp-3
Caenorhabditis elegans, WormEnrichr library PPI Hubs BioGRID 2018

Set type: interaction partners of the named gene

Genes (9):
- cest-24 (Carboxylic ester hydrolase)
- gei-4 (BZIP domain-containing protein)
- hsb-1 (Heat shock factor-binding protein 1)
- mig-5 (Segment polarity protein dishevelled homolog mig-5)
- nhr-91 (Nuclear hormone receptor family member nhr-91)
- nos-1 (Nanos-type domain-containing protein)
- sorb-1 (SH3 domain-containing protein;Sorbin and SH3 domain-containing protein 1 homolog)
- uso-1 (Uso1_p115_head domain-containing protein)
- ZK105.1 (T20D4.11-like domain-containing protein)
